# CDP-choline pathway

Organism: Caenorhabditis elegans
Source: Gene Ontology annotations
Aspect: biological process
Evidence codes: IBA biological aspect of ancestor; IDA direct assay; IEA electronic annotation

The phosphatidylcholine biosynthetic process that begins with the phosphorylation of choline and ends with the combination of CDP-choline with diacylglycerol to form phosphatidylcholine.

Genes annotated directly (8):
- cka-1 (Choline/ethanolamine kinase): involved in, IDA PMID:12758145; IBA
- cka-2 (Choline kinase A2): involved in, IDA PMID:12758145; IBA
- ckb-1 (Choline kinase B1): involved in, IBA
- ckb-2 (Choline kinase B2): involved in, IDA PMID:12758145; IBA
- ckb-3 (Putative choline kinase B3): involved in, IBA
- ckb-4 (Choline/ethanolamine kinase): involved in, IDA PMID:12758145; IBA
- pcyt-1 (Putative choline-phosphate cytidylyltransferase;choline-phosphate cytidylyltransferase): involved in, IEA
- Y18H1A.11 (choline-phosphate cytidylyltransferase): involved in, IEA

Identifier: GO:0006657
Synonyms: Kennedy pathway; phosphatidylcholine biosynthesis from choline
Parent terms: is a phosphatidylcholine biosynthetic process
